Organism: Homo sapiens
Source: miEAA, miRPathDB GO Biological process mature

microRNAs (17):
- hsa-miR-183-5p
- hsa-miR-148a-3p
- hsa-miR-193b-3p
- hsa-miR-204-5p
- hsa-miR-130b-3p
- hsa-miR-182-5p
- hsa-miR-892b
- hsa-miR-34a-5p
- hsa-miR-200c-3p
- hsa-miR-130a-3p
- hsa-miR-193a-3p
- hsa-miR-205-5p
- hsa-miR-34c-5p
- hsa-miR-449a
- hsa-miR-145-5p
- hsa-miR-9-5p
- hsa-miR-19a-3p

microRNA set: negative regulation of muscle hypertrophy
